Organism: Danio rerio
Source: FishEnrichr library Anatomy GeneRIF Predicted zscore
Set type: genes predicted for the term from their co-expression with genes already linked to it

Genes (47):
- akap12b (A-kinase anchoring protein 12b)
- amotl2a (angiomotin like 2a)
- apela (apelin receptor early endogenous ligand)
- atp2b1a (ATPase plasma membrane Ca2+ transporting 1a)
- bmp2b (bone morphogenetic protein 2b)
- brd2a (bromodomain containing 2a)
- ccnd1 (cyclin D1)
- ctcf (CCCTC-binding factor (zinc finger protein))
- cxcr4a (C-X-C motif chemokine receptor 4a)
- ddx27 (DEAD-box helicase 27)
- ddx39ab (DExD-box helicase 39Ab)
- dvl2 (dishevelled segment polarity protein 2)
- ehd1b (EH domain containing 1b)
- etv4 (ETS variant transcription factor 4)
- fbl (fibrillarin rRNA 2'-O-methyltransferase)
- fdx1 (ferredoxin 1)
- fgf3 (fibroblast growth factor 3)
- foxa3 (forkhead box A3)
- foxi1 (forkhead box i1)
- fzd7b (frizzled class receptor 7b)
- gpc4 (glypican 4)
- hdac1 (histone deacetylase 1)
- her7 (hairy and enhancer of split related-7)
- ism1 (isthmin 1)
- itga5 (integrin subunit alpha 5)
- metap2b (methionyl aminopeptidase 2b)
- mych (myelocytomatosis oncogene homolog)
- pou5f3 (POU domain, class 5, transcription factor 3)
- rac1a (Rac family small GTPase 1a)
- rbmx (RNA binding motif protein X-linked)
- sae1 (SUMO1 activating enzyme subunit 1)
- sall4 (spalt-like transcription factor 4)
- sfrp1a (secreted frizzled-related protein 1a)
- smarca4a (SWI/SNF related BAF chromatin remodeling complex subunit ATPase 4a)
- smo (smoothened, frizzled class receptor)
- snai1a (snail family zinc finger 1a)
- snw1 (SNW domain containing 1)
- sox11b (SRY-box transcription factor 11b)
- stm (starmaker)
- tbx16 (T-box transcription factor 16)
- tdgf1 (teratocarcinoma-derived growth factor 1)
- tp53 (tumor protein p53)
- vgll4l (vestigial like 4 like)
- vox (ventral homeobox)
- vrtn (vertebrae development associated)
- wls (Wnt ligand secretion mediator)
- yap1 (Yes1 associated transcriptional regulator)

Gene list: otic vesicle
